PIGV (Homo sapiens): relations recorded in curated interaction databases

PIGV interacts with BAG3 (BioGRID) [PMID 23824909]; CBX5 (IntAct) [PMID 32814053]; SERPINH1 (IntAct) [PMID 32814053]; TGFBR2 (IntAct) [PMID 32814053].